LARS
Homo sapiens, Enrichr library BioPlex 2017

Set type: proteins that physically interact with the named protein or belong to its complex
Resource: http://bioplex.hms.harvard.edu/

Genes (12):
- SDCBP (syndecan binding protein)
- TARS3 (threonyl-tRNA synthetase 3)
- EEF1E1 (eukaryotic translation elongation factor 1 epsilon 1)
- IARS1 (isoleucyl-tRNA synthetase 1)
- AIMP1 (aminoacyl tRNA synthetase complex interacting multifunctional protein 1)
- KARS1 (lysyl-tRNA synthetase 1)
- QARS
- SDCCAG8 (SHH signaling and ciliogenesis regulator SDCCAG8)
- RARS1 (arginyl-tRNA synthetase 1)
- DARS1 (aspartyl-tRNA synthetase 1)
- MARS1 (methionyl-tRNA synthetase 1)
- EPRS1 (glutamyl-prolyl-tRNA synthetase 1)
